Cell type: CD8 T cells, Skin
Species: Homo sapiens
Database: singleCellBase
Subtypes: Cytotoxic CD8 T cells
Papers: Metabolic landscape of the tumor microenvironment at single cell resolution | A Cancer Cell Program Promotes T Cell Exclusion and Resistance to Checkpoint Blockade | Clonal replacement of tumor-specific T cells following PD-1 blockade
Tissue: Skin

Markers, PMID 29590628 (1):
CD8A

Markers, PMID 30388455 (14):
CCL3 CCL4 CD2 CD3D CD3E CD3G CD8A CD8B CST7 GZMA GZMB IFNG NKG7 PRF1

Markers, PMID 31359002 (6):
- CD2 (CD2 molecule)
- CD3D (CD3 delta subunit of T-cell receptor complex)
- CD3E (CD3 epsilon subunit of T-cell receptor complex)
- CD3G (CD3 gamma subunit of T-cell receptor complex)
- CD8A (CD8 subunit alpha)
- GZMA (granzyme A)
